Organism: Homo sapiens
Source: miEAA, miRWalk GO mature

microRNAs (37):
hsa-let-7a-5p, hsa-let-7b-5p, hsa-let-7e-5p, hsa-let-7f-5p, hsa-miR-1-3p, hsa-miR-103a-3p, hsa-miR-124-3p, hsa-miR-1301-3p, hsa-miR-130b-3p, hsa-miR-140-3p, hsa-miR-149-5p, hsa-miR-16-5p, hsa-miR-1915-5p, hsa-miR-192-5p, hsa-miR-193b-3p, hsa-miR-195-5p, hsa-miR-215-5p, hsa-miR-222-3p, hsa-miR-23b-3p, hsa-miR-26a-5p, hsa-miR-30c-5p, hsa-mir-31, hsa-miR-31-5p, hsa-miR-324-3p, hsa-miR-330-5p,
hsa-miR-331-3p, hsa-miR-335-5p, hsa-miR-34a-5p, hsa-miR-3934-5p, hsa-miR-423-3p, hsa-miR-484, hsa-miR-589-3p, hsa-miR-615-3p, hsa-miR-7-5p, hsa-miR-9-5p, hsa-miR-93-3p, hsa-miR-93-5p

microRNA set: GO0051693 actin filament capping
